GO0050678 regulation of epithelial cell proliferation
Homo sapiens, miEAA, miRWalk GO mature

microRNAs (23):
hsa-miR-1-3p hsa-miR-101-3p hsa-miR-1303 hsa-miR-155-5p hsa-miR-16-5p hsa-miR-17-5p hsa-miR-186-5p hsa-miR-18a-5p hsa-miR-193b-3p hsa-miR-196a-5p hsa-miR-200a-3p hsa-miR-200c-3p hsa-miR-203a-3p hsa-miR-21-5p hsa-miR-224-5p hsa-miR-26b-5p hsa-miR-27b-3p hsa-miR-30a-5p hsa-miR-335-5p hsa-miR-548b-3p hsa-miR-7-5p hsa-miR-93-5p hsa-miR-96-5p
